Organism: Homo sapiens
Source: Gene Ontology annotations
Aspect: biological process
Evidence codes: ISS sequence or structural similarity

Genes annotated directly (1):
- CELSR1 (cadherin EGF LAG seven-pass G-type receptor 1): acts upstream of or within, ISS

GO term: planar dichotomous subdivision of terminal units involved in lung branching morphogenesis
The process in which a lung bud bifurcates parallel to the plane of the previous bud.
Identifier: GO:0060489
Parent terms: is a dichotomous subdivision of terminal units involved in lung branching
